Organism: Homo sapiens
Source: miEAA, GO Annotations mature

microRNAs (1):
hsa-miR-30c-5p

microRNA set: negative regulation of phospholipid biosynthetic process (GO:0071072)
